# X-Linked immunodeficiency 74

Organism: Homo sapiens
Source: Alliance of Genome Resources disease annotations
Evidence codes: IAGP association of genotype and phenotype

A T cell deficiency characterized by severe respiratory insufficiency in response to infection with the COVID19 coronavirus and impaired signaling through the TLR7 pathway that has material basis in hemizygous mutation in the TLR7 gene on chromosome Xp22.2.

Associated genes (1):
- TLR7 (toll like receptor 7): implicated, IAGP

Identifier: DOID:0112063
Synonyms: COVID19-related immunodeficiency-74, X-linked; IMD74; Immunodeficiency 74; Immunodeficiency 74, COVID19-related; respiratory insufficiency due to SARS-CoV-2 viral infection; TLR7 deficiency
Parent terms: is a X-linked recessive disease; is a COVID-19; is a T cell deficiency
